GO term: positive regulation of protein serine/threonine kinase activity
Species: Homo sapiens
Database: Gene Ontology annotations
Description: Any process that increases the rate, frequency, or extent of protein serine/threonine kinase activity.
Identifier: GO:0071902
Parent terms: is a positive regulation of protein kinase activity; is a regulation of protein serine/threonine kinase activity
Child terms with annotated genes: positive regulation of MAP kinase activity (28); positive regulation of cyclin-dependent protein serine/threonine kinase activity (2); positive regulation of protein kinase C activity (2); positive regulation of cAMP-dependent protein kinase activity (2)
Aspect: biological process
Evidence codes: IDA direct assay; IMP mutant phenotype; ISS sequence or structural similarity

Genes annotated directly (12):
- CIB1 (calcium and integrin binding 1): involved in, ISS
- ETAA1 (ETAA1 activator of ATR kinase): involved in, IDA PMID:27723717; IDA PMID:27723720
- EZH2 (enhancer of zeste 2 polycomb repressive complex 2 subunit): involved in, IDA PMID:20154697
- HMGA2 (high mobility group AT-hook 2): involved in, IDA (has input DNA-dependent protein kinase complex; part of regulation of double-strand break repair via nonhomologous end joining) PMID:19549901
- IP6K2 (inositol hexakisphosphate kinase 2): acts upstream of or within, IDA (has input CSNK2A1; has input NOLC1) PMID:24657168
- IRGM (immunity related GTPase M): involved in, IMP PMID:28389568
- MAP2K1 (mitogen-activated protein kinase kinase 1): involved in, IDA PMID:8388392
- MAP2K2 (mitogen-activated protein kinase kinase 2): involved in, IDA PMID:8388392
- MT-RNR1 (mitochondrially encoded 12S RNA): involved in, IDA PMID:33554779
- PDCD10 (programmed cell death 10): involved in, IMP (has input STK25) PMID:20332113
- RHOA (ras homolog family member A): involved in, IDA PMID:8617235
- SYAP1 (synapse associated protein 1): involved in, IMP PMID:23300339

Further genes annotated to more specific terms (32):
- RAPGEF2 (Rap guanine nucleotide exchange factor 2)
- MAP3K4 (mitogen-activated protein kinase kinase kinase 4)
- FGF2 (fibroblast growth factor 2)
- NEK10 (NIMA related kinase 10)
- PIK3R5 (phosphoinositide-3-kinase regulatory subunit 5)
- CRIPTO (cripto, EGF-CFC family member)
- PIK3CG (phosphatidylinositol-4,5-bisphosphate 3-kinase catalytic subunit gamma)
- CCNY (cyclin Y)
- ERBB2 (erb-b2 receptor tyrosine kinase 2)
- TPD52L1 (TPD52 like 1)
- TRAF2 (TNF receptor associated factor 2)
- RASGRP1 (RAS guanyl releasing protein 1)
- PIK3R6 (phosphoinositide-3-kinase regulatory subunit 6)
- SASH1 (SAM and SH3 domain containing 1)
- FLT1 (fms related receptor tyrosine kinase 1)
- SIRT1 (sirtuin 1)
- S100A12 (S100 calcium binding protein A12)
- PDGFB (platelet derived growth factor subunit B)
- FGFR1 (fibroblast growth factor receptor 1)
- FGF1 (fibroblast growth factor 1)
- TENM1 (teneurin transmembrane protein 1)
- FLT3 (fms related receptor tyrosine kinase 3)
- FGF18 (fibroblast growth factor 18)
- WNT5A (Wnt family member 5A)
- DIPK2A (divergent protein kinase domain 2A)
- TLR6 (toll like receptor 6)
- MAP3K7 (mitogen-activated protein kinase kinase kinase 7)
- ELANE (elastase, neutrophil expressed)
- MST1R (macrophage stimulating 1 receptor)
- TAOK3 (TAO kinase 3)
- PDGFRB (platelet derived growth factor receptor beta)
- PSMD10 (proteasome 26S subunit, non-ATPase 10)
